Transcription factor: THAP3 (THAP domain containing 3)
Species: Homo sapiens
Database: ChEA3 tissue library, brain
Content: genes co-expressed with the factor in samples of this tissue

Co-expressed genes (300):
EIF5AL1, RPL36, RPS13, CTB-63M22.1, TMEM258, RP13-644M16.4, RBMY2EP, LILRP2, RP11-144A16.5, SERPINA15P, RP4-710L4.2, RPS26, RBMY2AP, IGKV2-26, TRAJ53, RBMY2CP, RBMY2DP, OR4B2P, RP11-388E23.3, RP11-809F4.4, MTND3P3, OR5J2, RP11-576N17.6, CDY12P, CDY13P,
RP11-812E19.12, RP11-677O4.5, RP3-406C18.1, AC005794.1, B4GALNT2P1, AP000351.4, CYCSP53, RP11-313I2.8, CH17-184J24.3, CH17-184J24.4, CH17-220P3.1, CH17-220P3.2, CH17-220P3.3, RP5-964H19.4, RP11-552E4.4, IGHVII-67-1, AC005042.1, AC006499.9, AC008622.1, AC010518.2, AC011380.1, AC012363.1, AC016734.1, AC022210.1, AC026449.1,
AC055866.1, AC063956.1, AC063956.2, AC069499.1, AC073130.2, AC098784.1, AC104581.1, AC105009.1, AL135842.1, AL138751.1, AL158839.1, AL162426.1, AL356135.1, AP001888.1, CH17-184J24.5, CR759815.1, CR847794.1, CT476828.15, CT476828.7, CT476828.8, GU182339.12, GU182339.6, GU182343.5, GU182347.12, GU182352.6,
GU182354.3, GU182354.5, GU182358.3, IGHD1-1, IGHD1-14, IGHD1-20, IGHD1-26, IGHD1-7, IGHD1OR15-1A, IGHD1OR15-1B, IGHD2-15, IGHD2-2, IGHD2-21, IGHD2-8, IGHD3-16, IGHD3-22, IGHD3-3, IGHD3-9, IGHD4-11, IGHD4-17, IGHD4-23, IGHD4-4, IGHD4OR15-4A, IGHD4OR15-4B, IGHD5-12,
IGHD5-18, IGHD5-24, IGHD5-5, IGHD5OR15-5A, IGHD5OR15-5B, IGHD6-13, IGHD6-19, IGHD6-25, IGHD6-6, IGHD7-27, IGHVIII-22-2, MICG, NMTRS-TGA3-1, RP1-66C13.2, RP11-145M9.2, RP11-157B13.10, RP11-324E6.8, RP11-467N20.8, RP4-655C5.7, RP6-166C19.18, RP6-166C19.23, TEX28P1, TEX28P2, TRBD1, TRDD1,
TRDD2, TRDD3, USP9YP24, VN1R105P, WI2-1043J20.1, XXBAC-BCX105G6.11, ZNF736P12Y, IGHD2OR15-2A, IGHD2OR15-2B, GU182353.5, GU182355.5, IGHJ1P, IGLV3-30, RP11-468N14.8, RP11-586K12.7, KRT18P53, GU182360.3, IGKV2-36, RP11-395E19.5, ELOCP12, ELOCP6, RP11-1437A8.2, TSPY16P, RP11-275O4.4, TSPY18P,
TSPY19P, RP11-856M7.7, RP11-443C10.3, AC007322.5, RP4-655L22.5, TSPY21P, AL049872.1, ELOCP35, AC018902.1, MTND1P1, REXO1L9P, RP11-564H18.1, IGKV2-4, RP11-651H2.1, IGLJ4, RP11-453N3.7, RP5-1021I20.7, RFPL4AP7, RP11-468N14.3, RP11-429G17.2, TRBJ2-1, RP1-197J16.2, AC015818.6, RP5-1004I9.2, ELOCP13,
AC009121.1, CTD-3216D2.4, IGHV1-14, RPL7AP13, HPRT1P3, IGHVIII-26-1, RP11-468N14.4, RP13-77O11.12, IGHV3OR15-7, RP11-539E17.3, RP11-434J24.3, RP11-147B8.3, RP11-163I18.2, ZYXP1, IGHV3-65, AC010518.3, SNRPGP7, RP11-373F14.1, LCE3B, RP11-408E5.8, RP11-790L1.3, RP11-417P24.1, RP11-467N20.11, RPL37P21, RP6-166C19.17,
RP6-166C19.20, AC078974.2, IGHVIII-67-3, RP11-413N13.1, RP11-56L13.6, RP11-390C19.1, MTND2P3, IGKV2D-36, SPRR2C, IGHJ2P, LL22NC03-102D1.16, GU182338.2, IGHVII-65-1, RP11-557C9.3, IGHVIII-67-2, HSFY7P, HSFY8P, RP11-726G23.6, IGHV1OR16-2, IGHV1-68, IGKV3-31, CDY2B, ZNF736P4Y, KRTAP9-11P, IGHVIII-11-1,
IGHJ3P, AF196972.10, IGLV3-17, DASS-397D15.5, KRTAP9-10P, PRR20FP, CH17-212P11.6, RP11-485B17.3, IGHV3-50, IGHV1OR16-4, DUX4L1, DUX4L2, DUX4L3, DUX4L5, DUX4L6, HSFY4P, CH17-60O17.6, IGHEP1, CTD-2526L21.2, AP000350.8, GU182357.5, HSFY6P, RP11-736K12.1, DNAJC19P3, RP5-1193P9.2,
TRAPPC2P7, IGHVIII-5-1, IGKV3D-31, GS1-388B5.8, MTND3P24, PLCE1P1, CT47A6, CT476828.1, CT476828.10, CT476828.12, CT476828.13, CT476828.14, CT476828.16, CT476828.17, CT476828.18, CT476828.19, CT476828.2, CT476828.23, CT476828.24, CT476828.25, CT476828.3, CT476828.4, CT476828.6, CT476828.9, RP11-100N3.2,
RP1-300I2.3, RP11-27G13.5, OR7G15P, ELOCP11, ELOCP16, RP11-726G23.3, TRAPPC2P5, IGKV7-3, RP11-32B5.4, PHKG1P4, RP11-1O2.2, BNIP3P2, MTND4LP31, RP11-109F19.1, RP11-432M8.4, IGHV3-54, RP11-31A23.1, RP4-608O15.3, USP9YP17, RP3-433G13.1, ELOCP15, ELOCP8, AC007967.2, RP11-448N11.3, RP1-43O17.2
